Organism: Homo sapiens
Source: Probes & Drugs

Targets (4):
- JAK3 (Janus kinase 3): covalent; biochemical pActivity 7.7
- JAK1 (Janus kinase 1): covalent; biochemical pActivity 6.31
- TTK (TTK protein kinase): covalent; biochemical pActivity 6.45
- JAK2 (Janus kinase 2): biochemical pActivity 6.46

Compound: PD138770
